Organism: Xenopus laevis
Source: Gene Ontology annotations
Aspect: biological process
Evidence codes: IEA electronic annotation

Genes annotated directly: acts upstream of or within, IEA (7):
top2a.L, top2b.S, top1.2.S, top1.L, top3a.L, top3b.L, top2b.L

GO term: DNA topological change
The process in which a transformation is induced in the topological structure of a double-stranded DNA helix, resulting in a change in linking number.
Identifier: GO:0006265
Parent terms: is a DNA metabolic process; is a DNA conformation change
